# Wilson disease

Organism: Mus musculus
Source: Alliance of Genome Resources disease annotations
Evidence codes: IEA electronic annotation; TAS traceable author statement

A metal metabolism disease that is characterized by excess copper stored in various body tissues, particularly the liver, brain, and corneas of the eyes.

Associated genes (8):
- Hmgcr (3-hydroxy-3-methylglutaryl-Coenzyme A reductase): implicated via orthology, IEA based on Hmgcr (Rno)
- Cp (ceruloplasmin): marker via orthology, IEA based on CP (Hsa), Cp (Rno)
- Anxa5 (annexin A5): marker via orthology, IEA based on Anxa5 (Rno)
- Cyp27b1 (cytochrome P450, family 27, subfamily b, polypeptide 1): implicated via orthology, IEA based on Cyp27b1 (Rno)
- Atp7b (ATPase, copper transporting, beta polypeptide): implicated, TAS (Atp7b<tx>) PMID:8894697; TAS (Atp7b<tm1Tcg>) PMID:10441329; TAS (Atp7b<em1Why>) PMID:39334421; 1 more | implicated via orthology, IEA based on ATP7B (Hsa), Atp7b (Rno), CCC2 (Sce)
- Smpd1 (sphingomyelin phosphodiesterase 1, acid lysosomal): implicated via orthology, IEA based on Smpd1 (Rno)
- Slc31a2 (solute carrier family 31, member 2): implicated via orthology, IEA based on Ctr1B (Dme)
- Atp7a (ATPase, copper transporting, alpha polypeptide): marker via orthology, IEA based on Atp7a (Rno) | implicated via orthology, IEA based on CCC2 (Sce)

Identifier: DOID:893
Synonyms: cerebral pseudoscleroses; cerebral pseudosclerosis; copper storage disease; hepatic form of Wilson disease; Hepatocerebral Degeneration; hepatocerebral degenerations
Parent terms: is a liver disease; is a movement disease; is a basal ganglia disease; is a metal metabolism disorder; is a Nervous System Heredodegenerative Disorders; is a Metabolic Brain Diseases, Inborn
